Organism: Homo sapiens
Source: Enrichr library Orphanet Augmented 2021
Set type: genes associated with a disease
Resource: http://www.orphadata.org/

Genes (101):
TRIM25, ZYX, BCL3, AGTRAP, MAP2K3, MYOF, UBTD1, SLC16A5, MVP, SBNO2, TMBIM1, VASP, SECTM1, MYADM, MGAT1, FURIN, FOSL2, IL13RA1, RXRA, ALDH3B1, S100A10, PDLIM2, PLIN3, TSPO, NIBAN2,
BLVRB, METRNL, TGFBR2, TMEM127, GBA1, SLC8B1, GNS, TCIRG1, TNFAIP2, RIN1, BRI3, SSH3, C1RL, HEBP1, ARHGAP1, ZDHHC7, PLP2, RAB32, SHISA5, NPC2, STING1, CD68, TGFBI, S100A11, CST3,
UNC93B1, IL4R, ADM, CTSD, LASP1, CDA, CTDSP1, AGPAT2, CTSA, CDC42EP2, SLC35C1, STX4, LRP10, ITGA5, GRN, HMOX1, ANPEP, MBOAT7, IFITM3, CTSB, LPCAT2, B4GALT1, ACTN1, CEBPB, THBD,
SLC67A1, GALNS, BATF2, ANXA1, ANXA11, LTBR, QSOX1, PXN, TFE3, ITPRIP, HEXB, ELF4, ADAMTSL4, TOR4A, MAP3K11, TIMP1, RRAS, PLAUR, TNFRSF10C, MAN2B2, TNFRSF1A, CEBPD, ARAP3, SLC16A3, KLF4,
TBC1D2

Gene list: Tumor necrosis factor receptor 1 associated periodic syndrome ORPHA:32960
